Set: myasthenia gravis
Species: Homo sapiens
Database: Harmonizome dataset GAD Gene-Disease Associations
Description: OMIM mapping confirmed by DO. [SN]. (Human Disease Ontology, DOID_437)
Set type: disease
Association: gene-disease associations curated from genetic association studies
Measurement: genetic association by data aggregation from genome-wide association and other genetic association studies

Genes (23):
- ABCB1 (ATP binding cassette subfamily B member 1)
- ACE (angiotensin I converting enzyme)
- APOE (apolipoprotein E)
- CHRND (cholinergic receptor nicotinic delta subunit)
- CTLA4 (cytotoxic T-lymphocyte associated protein 4)
- CYP2D6 (cytochrome P450 family 2 subfamily D member 6 (gene/pseudogene))
- FCGR2A (Fc gamma receptor IIa)
- FCGR3A (Fc gamma receptor IIIa)
- FCGR3B (Fc gamma receptor IIIb)
- HLA-A (major histocompatibility complex, class I, A)
- HLA-B (major histocompatibility complex, class I, B)
- HLA-C (major histocompatibility complex, class I, C)
- HLA-DQA1 (major histocompatibility complex, class II, DQ alpha 1)
- HLA-DQB1 (major histocompatibility complex, class II, DQ beta 1)
- HLA-DRA (major histocompatibility complex, class II, DR alpha)
- HLA-DRB1 (major histocompatibility complex, class II, DR beta 1)
- IL1A (interleukin 1 alpha)
- IL2RB (interleukin 2 receptor subunit beta)
- LGALS1 (galectin 1)
- LTA (lymphotoxin alpha)
- NR3C1 (nuclear receptor subfamily 3 group C member 1)
- PTPN22 (protein tyrosine phosphatase non-receptor type 22)
- TNF (tumor necrosis factor)
